# PRR12 (proline rich 12)

Organism: Homo sapiens
Source: ChEA3 tissue library, hematopoietic
Content: genes co-expressed with the factor in samples of this tissue

Co-expressed genes (300):
PRRC2A, ATXN2L, HNRNPUL1, CIC, ANAPC2, SCAF1, SRRM2, PPP6R1, MTA1, NEURL4, SF3A2, DCAF15, INPPL1, MAZ, FBXL19, HNRNPUL2-BSCL2, U2AF2, KHSRP, PPP1R9B, CNOT3, KMT2D, MYH9, TELO2, INTS1, ERF,
ACTN4, GRK2, SBF1, SNRNP70, TMEM259, NCOR2, NELFB, POLR2A, ARHGEF2, HNRNPL, ARHGDIA, PBX2, PFKL, ZNF768, PTBP1, DNM2, NDOR1, ZNF865, KDM5C, PKN1, CSNK1G2, RP11-958N24.1, AKT1, BAG6, NOP53,
MARK2, TRAF7, KLF16, GNB1, DGKZ, PCNX3, CLASRP, ZNF598, MTA2, SCRIB, ILF3, NACC1, GANAB, SRCAP, PIEZO1, NUMA1, RAVER1, SUN2, REXO1, CAPN15, TSC22D4, CLCN7, RALY, ZBTB12, ZDHHC8,
PPP1R12C, EEF2, CSK, PKD1P1, SDF4, LENG8, SENP3, CLPTM1, TRIM28, ARHGEF1, CICP14, ATN1, CHD3, TNRC18, ZNF316, HNRNPUL2, CTC-281F24.5, RP11-1212A22.1, SEPTIN9, BTBD2, MAPK8IP3, USF2, TLE5, ATXN7L3, ACIN1,
HCFC1, DOT1L, NOP9, HDAC10, GSK3A, KCNAB2, INO80E, PARP10, DAZAP1, APH1A, CLSTN1, CEP131, FBRSL1, FLNA, LMF2, SF1, SART1, LMNB2, ABHD17A, ZMIZ2, RAI1, TBC1D9B, ATP13A1, UBTF, EIF4H,
PHRF1, CHERP, CCDC106, ATP2A3, LRCH4, EIF4G1, PNPLA2, TGFB1, POM121, PPAN-P2RY11, ABHD16B, CCAR2, CALM3, FBRS, DDX39B, SYMPK, TLN1, SREBF2, ARHGAP45, PRPF19, PLXND1, RP4-816N1.8, CPSF1, ARHGAP33, NRROS,
TTYH3, MGAT4B, RASGRP2, RPS2, SBNO2, PTPN23, DDX54, AP3D1, HSF1, GNAI2, BRD2, ATP2A2, SF3A1, USP19, WDTC1, RAB35, RAPGEF1, ZNF777, SRRT, UPF1, SH3BP5L, KMT2B, LMNB1, LSM14B, NUP210,
ISY1-RAB43, PNPLA6, RAB5C, MSN, SYNGAP1, ARHGAP4, ZC3H7B, UBALD1, FUS, TMEM102, RASAL3, ARFGAP1, CAPN1, UBA1, DLG4, UNC13D, BLTP2, PSMD3, GNB2, TAOK2, LRFN4, MYO18A, HNRNPA0, SAFB, KIFC2,
SH3BP1, MBD6, FURIN, CENPB, PCBP1, GRAMD4, SEC61A1, ACADVL, HDGF, NOTCH1, SMARCB1, CHPF2, MYO9B, MAP7D1, ESRRA, ZC3H3, RBM42, FZR1, AP1B1, CLUH, SCYL1, RAB40C, TP53I13, HNRNPM, YKT6,
USP5, PLEKHM2, DPP7, CHTF8, WAS, HNRNPK, ACAP3, CPSF7, RPL28, NSMF, SPINDOC, PLXNB2, LAMP1, PFN1, SLC38A10, MAN2B1, LTB4R2, SEC16A, SIPA1, DGCR2, OGFR, IMPDH1, FLII, GMIP, AC005943.2,
MTSS2, ARHGEF18, MBOAT7, HMGA1, RHOT2, SMG5, RP11-343C2.11, DVL1, ATP1A1, ACTG1, TAF15, NFE2L1, INPP5D, PRRC2B, ZYX, SPI1, MAPKAPK2, DDX17, CORO1B, WDR5, SLC4A2, PACS1, MAML1, MLLT6, LASP1,
MAP3K11, TACC3, FSCN2, ZNF646, STRN4, SSBP4, CHMP4B, DNAJC5, MOGS, PGAP6, RPS2P5, NBEAL2, NUCB1, EIF5A, TMEM129, LIMD2, YBX1, FMNL1, TPT1, CARM1, SPN, ELK1, SMARCA4, SLC52A2, PLEC
